GO term: protein serine/threonine kinase activity (part 1 of 2)
Species: Homo sapiens
Database: Gene Ontology annotations
Description: Catalysis of the reactions: ATP + protein serine = ADP + protein serine phosphate, and ATP + protein threonine = ADP + protein threonine phosphate.
Identifier: GO:0004674
Parent terms: is a protein kinase activity
Child terms with annotated genes: transmembrane receptor protein serine/threonine kinase activity (19); 3-phosphoinositide-dependent protein kinase activity (1); DNA-dependent protein kinase activity (3); AMP-activated protein kinase activity (6); calcium/calmodulin-dependent protein kinase activity (27); myosin light chain kinase activity (4); cyclic nucleotide-dependent protein kinase activity (8); cyclin-dependent protein serine/threonine kinase activity (30); eukaryotic translation initiation factor 2alpha kinase activity (4); diacylglycerol-dependent serine/threonine kinase activity (16); G protein-coupled receptor kinase activity (7); MAP kinase activity (15); MAP kinase kinase kinase activity (26); ribosomal protein S6 kinase activity (6); pyruvate dehydrogenase (acetyl-transferring) kinase activity (5); MAP kinase kinase kinase kinase activity (6); RNA polymerase II CTD heptapeptide repeat kinase activity (12); IkappaB kinase activity (3); calcium-dependent protein serine/threonine kinase activity (12); Fas-activated serine/threonine kinase activity (1); GTP-dependent protein kinase activity (1); histone H3S10 kinase activity (3); histone H3T11 kinase activity (3); histone H3T6 kinase activity (2); histone H2AXS139 kinase activity (3); histone H3S28 kinase activity (2); histone H2AS1 kinase activity (1); [hydroxymethylglutaryl-CoA reductase (NADPH)] kinase activity (2); [3-methyl-2-oxobutanoate dehydrogenase (acetyl-transferring)] kinase activity (1); tau-protein kinase activity (22); histone H3T3 kinase activity (2); Rho-dependent protein serine/threonine kinase activity (2); histone H1-4S187 kinase activity (1); histone H1-4S27 kinase activity (1); histone H1-4S35 kinase activity (1); histone H2BS36 kinase activity (2); histone H3T45 kinase activity (1); histone H2AT120 kinase activity (1)
Aspect: molecular function
Evidence codes: EXP inferred from experiment; IBA biological aspect of ancestor; IDA direct assay; IEA electronic annotation; IGI genetic interaction; IMP mutant phenotype; ISS sequence or structural similarity; NAS non-traceable author statement; TAS traceable author statement

Genes annotated directly (268):
- TAOK1: enables, NAS PMID:14517247; NAS PMID:22683681; NAS (has input MAPT) PMID:28386764; IEA; 2 more
- CHUK: enables, IDA (has input NFKBIA; part of positive regulation of canonical NF-kappaB signal transduction) PMID:12656673; IBA
- CIT: enables, IEA; ISS PMID:9792683
- CSNK1G2: enables, IDA (has input LRRK2) PMID:25500533; TAS PMID:9403068; TAS; IEA; 1 more
- TLK1: enables, IDA PMID:12660173; TAS PMID:9427565; IEA; IBA
- ACVRL1: enables, IDA PMID:12065756; IDA PMID:12393874
- MINK1: enables, IDA PMID:18930710; IDA PMID:21690388; IEA; IBA
- STK16: enables, IDA PMID:10364453; IDA PMID:9712705; IEA; IBA
- CASK: enables, IDA PMID:18423203; IEA
- CLK4: enables, ISS; IBA; IEA
- IRAK4: enables, EXP PMID:11960013; TAS; IEA
- CLK1: enables, IDA PMID:10480872; TAS PMID:1825055; IBA; IEA
- SGK3: enables, IDA PMID:10548550; IEA; IBA
- CSNK1A1: enables, IMP (has input CTNNB1; part of positive regulation of protein catabolic process; occurs in beta-catenin destruction complex; part of negative regulation of canonical Wnt signaling pathway) PMID:11955436; IDA PMID:18305108; IDA (has input MYC) PMID:19364825; IDA (has input DEPTOR) PMID:22017875; 9 more
- IRAK1: enables, IDA (has input IRAK1) PMID:11397809; EXP PMID:11960013; IDA (occurs in cytoplasm; has input IRAK1; directly positively regulates ubiquitin protein ligase activity) PMID:14625308; TAS; 1 more
- BUB1: enables, IDA PMID:15525512; IDA (has input BUB1) PMID:25308863; IDA (has input CDC20) PMID:25308863; IDA (has input CDCA8) PMID:26658523; 2 more
- TRPM7: enables, IDA PMID:15485879; IEA
- MELK: enables, IDA PMID:12400006; IDA PMID:15908796; IDA PMID:16216881; IDA PMID:17280616; 2 more
- SLK: enables, IDA PMID:18239682; IEA; IBA
- STK36: enables, TAS PMID:10806483; IMP (has input GLI2; part of smoothened signaling pathway) PMID:31279575; IDA (has input GLI2; part of positive regulation of smoothened signaling pathway; occurs in ciliary tip) PMID:38096226; IDA (has input ULK4) PMID:38096226; 1 more
- LMTK2: enables, IDA PMID:12393858; IDA PMID:16887929; IEA
- MAP3K10: enables, IDA (has input TCF3) PMID:19801649
- PRKD2: enables, NAS PMID:11062248; IDA (occurs in endothelial cell of umbilical vein; has input HSPB1) PMID:18440775; IMP PMID:28428613; IEA; 1 more
- GAK: enables, IDA PMID:10625686; IEA
- PDPK1: enables, IDA (part of positive regulation of phosphatidylinositol 3-kinase/protein kinase B signal transduction; has input AKT1; directly positively regulates protein serine/threonine kinase activity) PMID:9094314; IDA PMID:9368760; TAS; IEA; 1 more
- DMPK: enables, IDA PMID:10913253; IDA PMID:11287000; IEA; IBA
- PRKD1 (protein kinase D1): enables, IDA PMID:17442957; IDA (has input HSPB1) PMID:18440775; IDA (has input PIK3C3) PMID:22095288; IMP PMID:28428613; 4 more
- SIK3: enables, IDA PMID:14976552; IDA PMID:30232230; IEA
- PCK2: enables, IDA (has input ACSL4; part of positive regulation of ferroptosis) PMID:38720107
- MAPK3: enables, IDA (has input MED1) PMID:18391015; IDA (part of negative regulation of TORC1 signaling; has input DEPTOR) PMID:35216969; IDA PMID:35216969; TAS; 1 more
- WNK1: enables, IDA PMID:10660600; IDA (part of protein autophosphorylation; part of cellular hyperosmotic response) PMID:15883153; IDA (has input OXSR1; has input STK39; part of intracellular signal transduction) PMID:16263722; IDA (has input OXSR1; has input STK39; part of intracellular signal transduction) PMID:16832045; 14 more
- BRSK2: enables, IDA PMID:14976552; IEA; ISS (occurs in distal axon; occurs in hippocampal neuron)
- CSNK2A3: enables, IDA PMID:20625391; IEA; IBA
- PRKAA1: enables, IDA (has input RPTOR; part of negative regulation of TORC1 signaling; part of cellular response to starvation) PMID:18439900; IDA (part of positive regulation of autophagy; has input ULK1; has input BECN1; directly positively regulates protein serine/threonine kinase activity) PMID:25891078; IDA (has input ALDH7A1; part of protein localization to membrane; part of cellular response to starvation) PMID:31492851; IDA (part of negative regulation of hepatocyte apoptotic process; has input CASP6; directly negatively regulates cysteine-type endopeptidase activity) PMID:32029622; 8 more
- HTATIP2: enables, IDA PMID:10698937; IBA
- FASTK: enables, IDA PMID:7544399; IEA
- CDKL5: enables, IDA PMID:30266825; IDA PMID:34605059; ISS (part of positive regulation of excitatory synapse assembly; occurs in dendritic spine; has input LRRC4C; directly positively regulates protein-macromolecule adaptor activity); ISS (part of regulation of microtubule polymerization or depolymerization; occurs in glutamatergic neuron; occurs in dendrite; has input MAPRE2; has input MAP1S)
- GSK3B: enables, IDA PMID:11035810; IDA PMID:11104755; IDA (has input CTNNB1; occurs in beta-catenin destruction complex) PMID:11955436; IDA PMID:14744935; 23 more
- CDK9: enables, IDA (part of positive regulation of transcription elongation by RNA polymerase II; part of negative regulation of protein localization to chromatin; occurs in nucleus; has input NELFE; directly negatively regulates chromatin binding) PMID:14701750; IDA (has input SUPT5H; part of transcription elongation by RNA polymerase II) PMID:16427012; IDA (has input SUPT5H) PMID:28431135; IDA (has input KAT5) PMID:29335245; 1 more
- MAP4K2: enables, IDA PMID:11784851; IEA
- TTBK2: enables, IDA PMID:21548880; IDA (has input KIF2A; negatively regulates microtubule depolymerization; negatively regulates microtubule binding; occurs in microtubule) PMID:26323690; NAS (has input MAPT) PMID:28386764; IEA; 1 more
- MAPKAPK5: enables, EXP PMID:17254968; IDA PMID:17254968; IDA PMID:21329882; TAS PMID:9628874; 2 more
- CDK1: enables, IDA (has input NUCKS1) PMID:11298763; IDA (has input UniProtKB:Q9XTF3) PMID:19879842; IDA (has input RPS3) PMID:21871177; IDA (has input MISP) PMID:23509069; 11 more
- RPS6KB2: enables, IDA (part of positive regulation of translational initiation; has input RPS6; directly positively regulates structural constituent of ribosome) PMID:29750193; TAS PMID:9878560; IEA; IBA
- PRKCE: enables, IDA (has input IQGAP1) PMID:15695813; IEA; IBA
- TAOK2: enables, IDA PMID:10660600; IDA PMID:11279118; NAS PMID:22683681; IEA; 1 more
- MOK: enables, IDA PMID:10421840; IBA
- PKMYT1 (protein kinase, membrane associated tyrosine/threonine 1): enables, IDA (has input CDK1) PMID:9268380; TAS; IEA
- HIPK2: enables, IDA PMID:33591310; TAS; IEA; ISS; 1 more
- CDK19: enables, IDA (part of regulation of transcription by RNA polymerase II; occurs in nucleus; has input NOTCH1; directly negatively regulates transcription coactivator activity) PMID:25344755
- MAP3K14: enables, EXP PMID:9520446; TAS; IEA; ISS
- STK39: enables, IMP PMID:10980603; IMP (has input SLC12A2; part of cellular hyperosmotic response; part of signal transduction) PMID:16669787; IDA (has input SLC12A3; part of renal sodium ion absorption) PMID:18270262; TAS (has input SLC12A6; has input SLC12A4; has input SLC12A5; has input SLC12A7) PMID:18843116; 5 more
- CDK10: enables, IDA PMID:27104747; IBA
- STK17B: enables, IDA PMID:9786912; IEA; IBA
- STK11: enables, IDA PMID:11430832; IDA PMID:12805220; IDA (has input SNRK) PMID:15733851; IDA PMID:19892943; 4 more
- RPS6KB1: enables, IDA (has input MTOR) PMID:15899889; IDA (has input IRS1) PMID:18952604; IDA (part of positive regulation of translational initiation; has input RPS6; directly positively regulates structural constituent of ribosome) PMID:1922062; IDA (directly positively regulates protein serine/threonine kinase activity) PMID:1922062; 8 more
- ERN1: enables, IDA (has input ERN1; causally upstream of RNA endonuclease activity) PMID:21317875; IDA PMID:9637683; IEA; IBA
- MARK4: enables, IDA PMID:15009667; NAS (has input MAPT) PMID:28386764; IEA; ISS (part of microtubule cytoskeleton organization; occurs in microtubule; has input MAP4)
- PAK2: enables, IDA (has input ABL1; part of intracellular signal transduction) PMID:11121037; EXP PMID:11278486; IDA PMID:11805089; EXP PMID:17060906; 6 more
- KSR2: enables, IDA PMID:21441910; IEA
- TSSK1B: enables, IDA PMID:15733851; IDA PMID:19530700; IEA; IBA
- TAF1: enables, EXP PMID:15053879; IDA PMID:15053879; IDA PMID:8625415; IEA
- MAPK11 (mitogen-activated protein kinase 11): enables, IDA (has input NLRP1; causally upstream of NLRP1 inflammasome complex assembly; part of cellular response to UV-B) PMID:35857590; TAS; IBA
- SMG1: enables, NAS PMID:11331269; EXP PMID:11544179; IDA PMID:11544179; IDA PMID:15175154; 3 more
- MAPK12: enables, IDA (has input RCSD1) PMID:15850461; TAS (has input HTRA2) PMID:18221368; IDA PMID:8633070; TAS; 2 more
- AKT1: enables, IDA (has input FOXO3; occurs in fibroblast) PMID:10102273; EXP PMID:10376603; IDA PMID:10983986; IDA PMID:11994271; 26 more
- STK33: enables, IDA (part of peptidyl-threonine phosphorylation) PMID:31537781; IMP (part of peptidyl-threonine phosphorylation) PMID:31537781; IMP (has input AKAP3; has input AKAP4; part of spermatogenesis) PMID:37146716; IEA; 2 more
- STK24: enables, IDA PMID:16314523; IDA PMID:17046825; IEA; IBA
- MAPKAP1: contributes to, IDA (part of TORC2 signaling) PMID:35926713
- IKBKB: enables, IDA (part of protein maturation; has input NFKB1) PMID:11297557; IDA (has input NFKBIA; part of positive regulation of canonical NF-kappaB signal transduction) PMID:12656673; IDA (has input NFKB1; part of protein maturation) PMID:14673179; IDA PMID:15084260; 8 more
- BCR: enables, TAS PMID:1657398; IEA
- STK4: enables, EXP PMID:11278283; IDA PMID:11805089; EXP PMID:15109305; EXP PMID:15688006; 13 more
- IKBKE: enables, IDA (has input NFKBIA) PMID:10882136; IDA (part of positive regulation of type I interferon production; occurs in cytoplasm; has input IRF3; directly positively regulates DNA-binding transcription activator activity) PMID:12692549; IDA (has input RELA; part of positive regulation of canonical NF-kappaB signal transduction) PMID:16840782; IDA (has input CYLD; part of positive regulation of canonical NF-kappaB signal transduction) PMID:19481526; 6 more
- TSSK6: enables, IDA PMID:15870294; IEA; IBA
- MAP3K13: enables, IDA PMID:9353328; ISS (has input MAP2K4; occurs in neuron; part of JNK cascade); IBA; IEA
- TSSK2: enables, IDA PMID:18533145; IDA PMID:20729278; IEA; ISS; 1 more
- EIF2AK2: enables, TAS PMID:1695551; IDA (has input EIF2S1) PMID:19189853; IEA
- PLK2: enables, IDA PMID:19001868; IDA PMID:20352051; IDA PMID:20531387; IDA (has input SNCA) PMID:23983262; 3 more
- RIPK2 (receptor interacting serine/threonine kinase 2): enables, TAS PMID:9642260; TAS; IEA; ISS
- MAP3K7: enables, IDA PMID:10094049; EXP PMID:10702308; EXP PMID:11460167; EXP PMID:20538596; 4 more
- TESK2: enables, ISS; IBA; IEA
- BRAF: enables, IDA (has input MAP2K1; part of epidermal growth factor receptor signaling pathway) PMID:18567582; IDA PMID:19667065; IEA
- RICTOR: contributes to, IDA (part of TORC2 signaling) PMID:35926713
- GRK5: enables, IDA PMID:20124405; IEA
- PAK3: enables, EXP PMID:17060906; TAS; IEA; IBA
- PRKCB: enables, IDA (has input ACSL4; part of positive regulation of ferroptosis) PMID:35027735; IDA (has input FOXK1; causally upstream of positive regulation of ferroptosis) PMID:40246981; TAS; IEA; 1 more
- AKT3: enables, IDA PMID:16540465; TAS; IEA; IBA
- SRPK2: enables, IGI with SF1 PMID:26167880; IDA PMID:9472028; IEA; IBA
- MARK3: enables, IDA PMID:12941695; EXP PMID:16822840; IDA (has input MITF; part of negative regulation of protein localization to nucleus) PMID:16822840; IDA PMID:16980613; 3 more
- LATS2: enables, IDA PMID:10871863; IDA (part of hippo signaling; part of negative regulation of cell growth involved in contact inhibition; occurs in cytoplasm; has input YAP1) PMID:17974916; IDA (has input YAP1) PMID:30865227; IDA (part of hippo signaling; occurs in cytoplasm; has input YAP1; has input WWTR1) PMID:35429439; 5 more
- PRKCI: enables, EXP PMID:12700136; IDA PMID:21983565; IDA PMID:8226978; TAS; 2 more
- CDK5: enables, TAS PMID:1639063; TAS (has input MAP1B; has input MAP2; has input MAPT; has input DCX) PMID:17491008; IDA PMID:20357208; IDA PMID:21145489; 5 more
- UHMK1: enables, IDA (has input CDKN1B) PMID:12093740; TAS; IEA; IBA
- MAP3K11: enables, IDA (has input MAP3K11) PMID:8195146; IEA
- CPNE3: enables, IDA PMID:11041869
- RPS6KA4: enables, IDA PMID:9792677; IEA; IBA
- MKNK2: enables, IDA PMID:11463832; IEA
- BRSK1: enables, IDA PMID:15150265; IDA (has input RIMS1) PMID:27626661; IEA; ISS (occurs in distal axon; occurs in hippocampal neuron)
- SYK: enables, IDA PMID:23071339
- CHEK2: enables, IDA (has input E2F1) PMID:12717439; IDA PMID:16794575; IDA (part of cellular response to stress; part of regulation of autophagosome assembly; has input TRIM32; directly positively regulates ubiquitin protein ligase activity) PMID:37943659; TAS PMID:9836640; 3 more
- PRKCD (protein kinase C delta): enables, IDA PMID:10770950; IDA PMID:18285462; IDA (has input RPS3) PMID:19059439; IEA; 1 more
- PLK4: enables, TAS PMID:10607900; IDA PMID:21725316; IDA PMID:27796307; IDA (has input CEP131) PMID:30804208; 2 more
- PAK1: enables, EXP PMID:10559936; EXP PMID:11278486; IDA PMID:16278681; EXP PMID:17060906; 7 more
- RPS6KA3: enables, TAS PMID:8141249; TAS; IEA
- TLK2: enables, IDA PMID:12660173; IDA (has input ASF1A; part of negative regulation of proteasomal ubiquitin-dependent protein catabolic process) PMID:20016786; IEA; IBA
- CILK1: enables, IDA PMID:10699974; IEA; IBA
- STK17A: enables, IDA PMID:9786912; IEA; IBA
- MAP3K8: enables, TAS PMID:8226782
- MARK2: enables, IDA (has input MAP2; negatively regulates microtubule cytoskeleton organization; has input MAP4; negatively regulates microtubule cytoskeleton organization) PMID:10542369; IDA PMID:14976552; IDA (has input MAPT) PMID:16717194; IDA PMID:16775013; 8 more
- TP53RK: enables, IDA PMID:11546806; TAS; IEA; IBA
- STK38L: enables, IDA PMID:15037617; IDA PMID:15067004; IDA (part of negative regulation of autophagy; occurs in cytoplasm; has input ULK1) PMID:35670107; IEA; 1 more
- CDC42BPB: enables, IEA; ISS; IBA
- TNIK (TRAF2 and NCK interacting kinase): enables, IDA PMID:10521462; IDA PMID:15342639; IEA; IBA
- MAP4K1: enables, IDA (has input MAPK8; has input MAP2K4) PMID:8824585; IEA
- KALRN: enables, TAS PMID:10023074; IEA
- CSNK1D: enables, IDA PMID:10606744; IDA PMID:20041275; IDA PMID:20637175; IDA (has input LRRK2) PMID:25500533; 3 more
- PRKDC (protein kinase, DNA-activated, catalytic subunit): enables, IDA (has input AKT1; part of regulation of phosphatidylinositol 3-kinase/protein kinase B signal transduction) PMID:15262962; IDA PMID:19303849; IDA PMID:24485452; IDA PMID:26237645; 7 more
- ULK3: enables, IDA PMID:19878745; IDA PMID:20643644; IDA (has input GLI2; part of smoothened signaling pathway) PMID:31279575; TAS; 2 more
- SGK1: enables, TAS PMID:9114008; TAS; IEA; IBA
- CSNK2B: contributes to, TAS PMID:1856204; TAS (has input CSNK2A1) PMID:28031292 | enables, IDA PMID:15723517
- CSNK1G3: enables, IDA (has input LRRK2) PMID:25500533; IEA; IBA
- VRK2: enables, IDA PMID:14645249; IDA PMID:16495336; IDA PMID:16704422; TAS PMID:9344656; 2 more
- CDC42BPA: enables, IDA PMID:11340065; IDA PMID:11399775; IDA PMID:21457715; IDA PMID:9092543; 3 more
- NEK4: enables, TAS PMID:8208544; IEA; ISS; IBA
- NEK9: enables, IDA (has input NEK7; has input NEK6) PMID:12840024; IDA PMID:19941817; IDA (has input NEK7) PMID:19941817; IEA; 1 more
- ERN2 (endoplasmic reticulum to nucleus signaling 2): enables, IDA PMID:11175748; IEA; IBA
- PGK1: enables, IDA (has input PDK1; part of negative regulation of pyruvate decarboxylation to acetyl-CoA) PMID:26942675; TAS; IEA
- PBK (PDZ binding kinase): enables, TAS PMID:10779557; IEA; IBA
- PRKCQ: enables, NAS PMID:8444877; IEA; IBA
- TSSK4: enables, IDA (has input CREB1) PMID:15964553; IEA; ISS; IBA
- CHEK1: enables, IDA PMID:16963448; IDA (part of mitotic G2/M transition checkpoint; has input CDC25A; directly negatively regulates protein tyrosine phosphatase activity) PMID:9278511; TAS; IEA
- CDK16: enables, IDA PMID:22184064; IDA PMID:22796189; IEA
- VRK1: enables, IDA PMID:21543316; IDA (has input KAT5) PMID:33076429; TAS PMID:9344656; TAS; 2 more
- PASK (PAS domain containing serine/threonine kinase): enables, IDA PMID:16275910; IDA PMID:17595531; IDA PMID:20943661; IDA PMID:21418524; 2 more
- MAST1: enables, IEA; ISS; IBA
- LIMK2: enables, IDA PMID:22328514; TAS PMID:8537403; IEA; IBA
- SIK1: enables, IDA PMID:14976552; IDA PMID:18348280; IEA; IBA
- PDK3: enables, IDA PMID:11486000
- MAP3K1: enables, EXP PMID:7997270; EXP PMID:9639556; IBA
- CLK3: enables, TAS PMID:7990150; ISS; IBA; IEA
- PRKCA: enables, IDA (part of regulation of focal adhesion assembly; occurs in plasma membrane; directly positively regulates lipid exchange activity) PMID:32234213; TAS; IEA; IBA
- MARK1 (microtubule affinity regulating kinase 1): enables, NAS (has input MAP2; regulates microtubule cytoskeleton organization; has input MAP4; regulates microtubule cytoskeleton organization) PMID:10542369; IDA PMID:14976552; NAS (has input MAPT) PMID:28386764; IEA; 1 more
- TAOK3: enables, IDA PMID:10559204; IEA; IBA
- BRD2: enables, IDA PMID:8595877; IBA
- CSNK1G1: enables, IDA (has input LRRK2) PMID:25500533; IEA; IBA
- TTN: enables, IDA PMID:9804419; IDA (has input TTN; part of sarcomere organization) PMID:9804419; IEA
- MAPKAPK2: enables, IDA PMID:14517288; IDA PMID:15014438; IDA (has input RCSD1) PMID:15850461; EXP PMID:16278218; 10 more
- PINK1: enables, IDA PMID:14607334; IDA (has input TRAP1; part of negative regulation of oxidative stress-induced intrinsic apoptotic signaling pathway) PMID:17579517; IDA PMID:19880420; IDA (has input RICTOR) PMID:21177249; 10 more
- PRKACA: enables, IDA (has input GSK3A) PMID:11035810; IDA (has input GSK3B) PMID:11035810; IDA (has input UHRF1) PMID:15178447; IDA PMID:21085490; 5 more
- BMPR1B: enables, IDA PMID:12065756
- DAPK3: enables, IDA PMID:10356987; TAS PMID:16756490; IDA PMID:18239682; IEA; 1 more
- DAPK1: enables, TAS PMID:16756490; IEA; IBA
- TSSK3: enables, IDA PMID:16336268; IEA; ISS; IBA
- DYRK3: enables, IMP PMID:23415227; IDA PMID:29634919; IDA PMID:29973724; IBA; 1 more
- RPS6KA2: enables, TAS PMID:7623830; TAS; IEA
- GRK4: enables, IDA (has input GRK4) PMID:26134571; IEA
- STK38: enables, IDA PMID:12493777; IDA PMID:7761441; IEA; IBA
